Gene set: GO Biological Process 2017
Species: Homo sapiens
Database: Enrichr library Enrichr Libraries Most Popular Genes
Set type: genes that appear most often in gene set libraries or data types
Resource: http://amp.pharm.mssm.edu/Enrichr

Genes (106):
ATM, PLK1, GATA3, BMP4, TBX1, UBB, BMPR2, GPER1, CCL21, SRC, SIRT1, UBA52, CIB1, SOX9, DLL1, BMP2, FGFR2, TP53, RAC1, ABL1, LEF1, PTK2, TGFB2, CTNNB1, MEF2C,
PRKD1, TGFB1, PPARG, RIPK1, IL10, NOD2, PROX1, PINK1, JAK2, GAS6, AGT, KDR, BRCA1, XBP1, SOD1, STAT3, LYN, PARK7, IL1B, MTOR, HRAS, CCL2, PYCARD, SFRP1, PRKN,
CAV3, FADD, SHH, F2R, RHOA, EGFR, MAPK3, RPS27A, IL12B, WT1, TNF, KIT, ACVRL1, NF1, MT3, TLR4, CCL5, APOE, TRAF6, PKD2, DAB2IP, F2RL1, HMGB1, APOA1, SIRT2,
PTK2B, FGF2, INS, PTEN, PSMD10, ZC3H12A, MYC, LRRK2, UBC, DRD2, PAX2, CAV1, IFNG, CCL19, ADIPOQ, MAPK1, CCL3, BMP7, NOTCH1, IL6, TGFB3, GSK3B, PDGFB, WNT5A, PRKCD,
IGF1, TGFBR1, AKT1, VEGFA, RELA, THBS1
